Organism: Mus musculus
Source: Alliance of Genome Resources curated wild-type expression
Aspect: anatomical structure

Genes expressed here (15):
- Bcl11b (B cell leukemia/lymphoma 11B): (TS28, RNA in situ) PMID:15465497
- Eomes (eomesodermin): (TS22, RNA in situ) PMID:10407135
- Epha4 (Eph receptor A4): (TS28, immunohistochemistry) PMID:14516691; (TS25, immunohistochemistry) PMID:14516691; 2 more
- Fam89b (family with sequence similarity 89, member B): (TS28, RNA in situ) PMID:10512749
- Fgfr2 (fibroblast growth factor receptor 2): (TS22, RNA in situ) PMID:8393815
- Fosl2 (fos-like antigen 2): (TS28, RNA in situ) PMID:7700631
- Gpr12 (G-protein coupled receptor 12): (TS22, RNA in situ) PMID:12574419
- Kcnq2 (potassium voltage-gated channel, subfamily Q, member 2): (TS28, RNA in situ) PMID:9666519
- Lypd1 (Ly6/Plaur domain containing 1): (TS23, RNA in situ) PMID:21267068
- Mef2a (myocyte enhancer factor 2A): (TS28, immunohistochemistry) PMID:9013788
- Prkn (parkin RBR E3 ubiquitin protein ligase): (TS28, immunohistochemistry) PMID:11675120
- Six3 (sine oculis-related homeobox 3): (TS28, RNA in situ) PMID:15226823
- Tmod2 (tropomodulin 2): (TS28, knock-in reporter) PMID:12799133
- Vldlr (very low density lipoprotein receptor): (TS28, western) PMID:19393635; (TS28, RNase protection) PMID:19393635
- Znrd2 (zinc ribbon domain containing 2): (TS28, RNA in situ) PMID:10512749

Structure: caudate nucleus
Identifier: EMAPA:18207
Parent terms: is a brain nucleus; part of caudate-putamen
Child terms with annotated genes: head of caudate nucleus (1); tail of caudate nucleus (1)
